deep peroneal nerve
Mus musculus, Alliance of Genome Resources curated wild-type expression

Identifier: EMAPA:38008
Parent terms: is a common peroneal nerve
Aspect: anatomical structure

Genes expressed here (1):
- Nefm (neurofilament, medium polypeptide): (TS20, immunohistochemistry) PMID:11180954; (TS21, immunohistochemistry) PMID:11180954
